Organism: Homo sapiens
Source: Harmonizome dataset GO Biological Process Annotations 2025
Set type: biological process
Association: gene-biological process associations from curated gene annotations
Measurement: association by literature curation

Genes (13):
ATP1A2, ATP1A4, ATP1B1, ATP2A2, CAMK2D, GSN, GSTM2, KCNJ2, P2RX4, PIK3CA, PLN, RGS2, SLC8A1

Set: relaxation of cardiac muscle
The process in which the extent of cardiac muscle contraction is reduced. (Gene Ontology, GO_0055119)
Link: http://amigo.geneontology.org/amigo/term/GO:0055119
